Organism: Rattus norvegicus
Source: miEAA, GO Annotations indirect mature

microRNAs (1):
- rno-let-7d-3p

microRNA set: regulation of stem cell population maintenance (GO:2000036)
